Organism: Sus scrofa
Source: Gene Ontology annotations
Aspect: biological process
Evidence codes: IBA biological aspect of ancestor; IDA direct assay; IEA electronic annotation

Genes annotated directly (2):
- SULT2A1 (sulfotransferase family 2A member 1): involved in, IEA
- GAL3ST2 (galactose-3-O-sulfotransferase 2): involved in, IDA PMID:15926885

Genes annotated directly: involved in, IBA; IEA (9):
SULT1C3 SULT1C2 SULT1B1 A0A287BPX1 SULT1A3 LOC100152150 SULT2B1 SULT1E1 SULT1C4

Genes annotated directly: involved in, IBA (6):
- A0A287AYE9
- A0A287B2C9
- A0A287BE02
- LOC100621352 (sulfotransferase 1B1)
- SULT4A1 (sulfotransferase family 4A member 1)
- SULT6B1 (sulfotransferase family 6B member 1)

GO term: sulfation
The addition of a sulfate group to a molecule.
Identifier: GO:0051923
Synonyms: sulfonation; sulfur addition; sulphation; sulphur addition
Parent terms: is a sulfur compound metabolic process
